# regulation of peroxisome proliferator activated receptor signaling pathway

Organism: Rattus norvegicus
Source: Gene Ontology annotations
Aspect: biological process
Evidence codes: ISO sequence orthology; ISS sequence or structural similarity

Any process that modulates the frequency, rate or extent of the peroxisome proliferator activated receptor signaling pathway.

Genes annotated directly (2):
- Sirt1 (sirtuin 1): involved in, ISO
- Alox15 (arachidonate 15-lipoxygenase): involved in, ISS; ISO

Further genes annotated to more specific terms (22):
AABR07054614.1, Alox15b, Asxl1, Asxl2, Bmp2, Cited2, Cyp2j4, Fabp5, Gps2, Huwe1, Jund, Lep, Lmo1, Lmo3, Mir27b, Mir34a, Paqr3, Plin5, Ptgis, Stard10, Stub1, Twist1

Identifier: GO:0035358
Synonyms: regulation of peroxisome proliferator activated receptor signalling pathway; regulation of peroxisome proliferator-activated receptor signaling pathway; regulation of PPAR signaling pathway
Parent terms: is a regulation of intracellular signal transduction
Regulates: regulates peroxisome proliferator activated receptor signaling pathway
Child terms with annotated genes: negative regulation of peroxisome proliferator activated receptor signaling pathway (9); positive regulation of peroxisome proliferator activated receptor signaling pathway (13)
